Organism: Homo sapiens
Source: Gene Ontology annotations
Aspect: molecular function
Evidence codes: EXP inferred from experiment; IEA electronic annotation

Genes annotated directly (2):
- IMPA1 (inositol monophosphatase 1): enables, EXP PMID:17068342; EXP PMID:9462881; IEA
- IMPA2 (inositol monophosphatase 2): enables, EXP PMID:17068342; IEA

GO term: inositol monophosphate 3-phosphatase activity
Catalysis of the reaction: 1D-myo-inositol 3-phosphate + H2O = myo-inositol + phosphate.
Identifier: GO:0052832
Parent terms: is a inositol monophosphate phosphatase activity
